Organism: Homo sapiens
Source: Comparative Toxicogenomics Database

Marker or mechanism genes (4):
- MYLK2 (myosin light chain kinase 2): OMIM 192600
- MYH6 (myosin heavy chain 6): OMIM 192600
- MYH7 (myosin heavy chain 7): OMIM 192600
- CAV3 (caveolin 3): OMIM 192600

Disease: Cardiomyopathy, Familial Hypertrophic, 1
Identifier: MESH:C566005
